alkylglycerophosphoethanolamine phosphodiesterase activity (GO:0047391)
Homo sapiens, miEAA, GO Annotations indirect mature

microRNAs (12):
- hsa-miR-103a-3p
- hsa-miR-107
- hsa-miR-1184
- hsa-miR-1205
- hsa-miR-17-3p
- hsa-miR-29a-3p
- hsa-miR-29b-3p
- hsa-miR-29c-3p
- hsa-miR-3065-3p
- hsa-miR-3158-5p
- hsa-miR-4762-5p
- hsa-miR-767-5p
